Set: NCI-H2087
Species: Homo sapiens
Database: Harmonizome dataset COSMIC Cell Line Gene Mutation Profiles
Set type: cell line
Association: gene-cell line associations by mutation of gene in cell line
Measurement: gene mutation by data aggregation

Genes (730):
ABCA6, ABCB4, ABCC5, ABCC8, ABCG5, ACACA, ACAD10, ACAN, ACOX2, ACTA2, ACTR1B, ADAM23, ADAMTS19, ADAMTSL3, ADGB, ADGRB3, ADGRL3, ADH7, AFDN, AGBL2, AGL, AGMO, AHI1, AHNAK2, AKIP1,
ALPP, ALX1, ANK2, ANKFN1, ANKLE2, ANKRD12, ANKRD26, ANKS1B, ANO9, ANP32A, AP1M1, AP5Z1, AQR, ARHGAP6, ARPC5, ASH2L, ASPM, ASTN2, ATF7IP, ATG10, ATM, ATP1A4, ATP2B4, ATP2C1, ATP4A,
ATRNL1, AUTS2, BAG4, BAZ2B, BBS2, BCAR3, BEGAIN, BRAF, BRAP, BRMS1L, C7, CA13, CA8, CACNA1S, CAND1, CAP2, CAPN3, CASS4, CATSPER2, CCDC112, CCDC141, CCDC150, CCDC50, CCDC63, CCDC80,
CCNG2, CCNT1, CCRL2, CD101, CD163L1, CD37, CD38, CD69, CDC42BPA, CDH10, CDH12, CDH7, CDH9, CENPF, CEPT1, CERS2, CFHR2, CHD1, CHD1L, CHD5, CHID1, CIMAP1C, CIP2A, CLC, CLCA4,
CLCN6, CLEC5A, CLNK, CLSTN1, CLSTN2, CMKLR1, CNTN5, CNTNAP4, CNTNAP5, COBL, COL17A1, COL23A1, COL4A3, COL4A4, COL5A2, COL6A1, COL6A2, COL6A5, COMP, COPB1, CORIN, CPA3, CPA6, CPEB4, CREBBP,
CRK, CRX, CSMD3, CTNNA2, CTRB2, CUL5, CUL9, CUZD1, CWH43, CYP11B2, CYP2W1, CYP4F11, CYP4F8, CYTH2, DBF4, DCAF1, DCBLD2, DCC, DCDC1, DCHS2, DDX39A, DDX6, DEGS2, DENND5A, DENND5B,
DEPDC7, DGCR8, DGKB, DGKD, DGKI, DHX30, DHX9, DLG5, DLGAP4, DMD, DNAH11, DNAH14, DNAH8, DNAI7, DNAJC13, DNAJC16, DNAL1, DOCK1, DOCK7, DRC7, DSG3, DTHD1, DTNB, DTWD2, DUSP13B,
DUSP15, EBF1, ECPAS, EEF1D, EIF2AK4, ELAVL1, ENTPD6, EP400, EPAS1, EPB41L2, EPHA5, EPRS1, EPX, ERBIN, ERC1, ERCC2, ERCC6, ERLEC1, EXD2, EXOSC5, EYS, F3, FAABTP, FAM117B, FAM169A,
FAM171A1, FANCG, FARP2, FAT3, FBLN5, FBLN7, FBN1, FBXO11, FBXO34, FBXO46, FCRL2, FEM1A, FEM1C, FGB, FGF14, FH, FIBCD1, FIBP, FIGN, FKBP15, FLG, FLG2, FLNC, FMN1, FMNL2,
FNDC8, FOXD4L1, FOXK1, FOXP2, FRA10AC1, FRYL, FRZB, FUT2, FXYD3, FZD10, GABPA, GABRB2, GABRG1, GADD45A, GAL, GALNT6, GAPVD1, GCNT2, GGT7, GLB1L2, GLCE, GLI2, GLP1R, GLYATL3, GOLM1,
GPR139, GPR50, GPR63, GPRIN1, GREB1L, GRIA2, GRIK2, GRIN3A, GRM3, GTPBP4, H2AC11, H2AC20, H2BC10, H3C13, HCN1, HDAC7, HECA, HECTD3, HECW1, HEPH, HERC6, HMBS, HNRNPA2B1, HNRNPR, HOXD3,
HSPA12A, HSPG2, HTR6, HTR7, HYDIN, ICE2, IFITM10, IFT56, IGF1R, IGFBP5, IGSF10, IKZF3, IL12RB1, IL36R, INF2, INO80, INSM2, IPO7, IQGAP2, IQSEC1, ITGA10, ITGA2, ITGA6, ITGA8, ITPR2,
ITPR3, JAG1, JPH4, KCNAB1, KCNB2, KCNC1, KCNH2, KCNK9, KCNN3, KCNS2, KCNT2, KCNU1, KCNV1, KCTD9, KHDRBS1, KIF3B, KIF4B, KIF5B, KLHDC10, KLHL3, KLHL6, KLHL7, KMT2C, KNTC1, KRT6A,
KRT6B, KRT71, KRTAP19-4, KRTAP5-2, KSR2, LAMA1, LECT2, LEP, LHFPL6, LHX9, LIPC, LOXL1, LPCAT4, LRGUK, LRRC32, LRRK1, LRRTM4, LTB4R2, LY75, MACF1, MACROH2A2, MAGEH1, MAGI1, MAP1LC3B2, MAP7D1,
MASP1, MATN2, MATR3, MCF2, MCUR1, MDGA2, MED12L, MEFV, MEI1, MEX3D, MGAM, MIXL1, MMD2, MMP1, MMP13, MMP16, MMP20, MPL, MRPL37, MRPL40, MRPS11, MTNR1B, MUC12, MUC16, MX1,
MXD3, MYC, MYF5, MYH11, MYH14, MYH8, MYO7A, MYO7B, MYT1, N4BP2, NACAD, NCAM1, NCOA5, NCOA7, NEMP1, NFATC3, NFRKB, NLGN4X, NLRP13, NLRP4, NLRX1, NOC2L, NOD1, NOL8, NOM1,
NOS1AP, NOTCH4, NPTX2, NR2F6, NRAP, NRAS, NRXN1, NT5C1A, NT5C3A, NT5E, NTRK3, NUFIP1, NUMA1, NUP153, NUP62CL, NXNL2, NYNRIN, OBSCN, OCA2, OGDHL, OR10H5, OR10R2, OR10Z1, OR2C3, OR2G3,
OR2L2, OR2L3, OR2M2, OR4A5, OR4B1, OR4C16, OR4D6, OR4F6, OR4Q3, OR4X1, OR51A4, OR51H1, OR5H14, OR5L1, OR5T2, OR6N2, OR6Q1, OR7A10, OR8B8, OR8K3, ORC6, OSGIN2, OTOP3, OTUD6B, P2RX4,
PACSIN1, PAK5, PAPSS2, PARP14, PCDH1, PCDH17, PCDH7, PCDHA8, PCF11, PCLO, PCNX2, PCNX3, PCSK5, PDE6A, PDPR, PDXDC2P-NPIPB14P, PDZRN4, PEG3, PGD, PGR, PHF20L1, PHGDH, PHTF1, PIAS1, PIEZO1,
PIGO, PIK3CG, PKD1L1, PKD1L3, PLAAT1, PLD5, PLEC, PLEKHG1, PLEKHH2, PLS3, PLXNA4, POLR2K, POP1, POU2F3, POU4F3, POU6F2, PPP1R10, PPP3CB, PPP4R4, PRAP1, PRDM4, PREX2, PRIMA1, PRORP, PRP4K,
PRPF3, PRPH2, PRRC2B, PRSS36, PRSS38, PRSS54, PSMB4, PSMD9, PSTPIP1, PTMA, PTPRC, PTPRM, PTPRT, PTRHD1, PUS1, PYROXD2, QPRT, R3HDM2, RAB21, RAB2A, RAB34, RAD54B, RAF1, RAI1, RAPGEF5,
RAPH1, RB1, RBFOX1, RBM19, REC8, RFPL4A, RGMA, RHOT1, RIMS2, RNF130, RNF38, RPL10L, RPP40, RPRM, RPTN, RSBN1, RSL1D1, RSL24D1, RTL1, RYR2, RYR3, SAMD9, SBF2, SCAMP2, SCCPDH,
SCN3A, SCPEP1, SDK1, SEC24D, SEMA4D, SEMG1, SERPINB10, SERPINB4, SETBP1, SF3B2, SGMS2, SHANK2, SHCBP1L, SIN3A, SIX6, SLA2, SLC10A2, SLC16A11, SLC16A5, SLC17A8, SLC19A2, SLC24A1, SLC25A33, SLC26A5, SLC30A10,
SLC4A2, SLC5A10, SLC5A8, SLC7A5, SLC8B1, SLC9A1, SLC9C1, SLCO6A1, SLF2, SLITRK3, SLK, SMO, SMOC2, SNTA1, SON, SORBS1, SORCS1, SORCS3, SOX13, SP100, SP2, SPAG6, SPATA16, SPATA2, SPEN,
SPTA1, SRCAP, SRRM3, SSBP2, ST6GAL2, ST7L, STAB2, STAT3, STK11IP, STXBP6, STYXL2, SVEP1, SVIL, SYNDIG1, SYNDIG1L, SYNE1, SYT10, SYT13, SYT16, TANC2, TATDN3, TBC1D15, TBR1, TCERG1L, TDP1,
TEC, TEKT4, TENM4, TFF3, TG, TGM7, TGS1, TH, THAP11, TIMELESS, TLN1, TLR9, TMC2, TMEM132C, TMEM132E, TMEM237, TMEM50A, TMEM59, TMPRSS3, TNKS2, TNRC18, TONSL, TOX, TP53, TPH2,
TPR, TRAIP, TRIP11, TRPC5, TRPT1, TRPV4, TRPV5, TRPV6, TSGA10IP, TSLIG3C, TTC16, TTLL11, TTN, UBAP2, UBE2Q1, UBXN10, UFM1, UGT2B10, ULK1, UNC5A, UNC79, UNC80, UNCX, UQCC1, USH2A,
USP34, USP48, UTP20, VCAN, VCL, VIRMA, VNN2, VPS72, VWA8, WDPCP, WDR19, WDR33, WDR53, WFDC10B, WFDC13, WLS, WNT5B, WNT9B, WWP2, XCL1, XPNPEP2, ZBTB11, ZBTB48, ZBTB49, ZC3HAV1,
ZFHX4, ZFP2, ZFYVE21, ZFYVE9, ZIC1, ZIM2, ZKSCAN5, ZNF135, ZNF219, ZNF22, ZNF234, ZNF252P, ZNF254, ZNF292, ZNF329, ZNF33B, ZNF384, ZNF418, ZNF451, ZNF486, ZNF492, ZNF551, ZNF568, ZNF681, ZNF730,
ZNF804A, ZNF92, ZP4, ZSCAN12, ZSCAN32
